Therapeutic Target Database, clinical trial target

Drugs by highest clinical status
Phase 2: BMS-986012


Target: Fucosyl GM1 (FucGM1)
